# Alpers-Huttenlocher syndrome

Organism: Mus musculus
Source: Alliance of Genome Resources disease annotations
Evidence codes: IEA electronic annotation

A mitochondrial DNA depletion syndrome that is characterized by a clinical triad of psychomotor retardation, intractable epilepsy, and liver failure in infants and young children, and has material basis in autosomal recessive inheritance of homozygous or compound heterozygous mutation in the nuclear gene encoding mitochondrial DNA polymerase gamma (POLG) on chromosome 15q26.

Associated genes (2):
- Polg (polymerase (DNA directed), gamma): implicated via orthology, IEA based on POLG (Hsa), Polg (Rno); IEA based on MIP1 (Sce), POLG (Hsa), PolG1 (Dme)
- Aqp4 (aquaporin 4): marker via orthology, IEA based on AQP4 (Hsa)

Identifier: DOID:0080122
Synonyms: Alper's disease; Alper's syndrome; Alper disease; Alpers' disease or gray-matter degeneration; Alpers diffuse degeneration of cerebral gray matter with hepatic cirrhosis; Alpers disease
Parent terms: is a autosomal recessive disease; is a mitochondrial DNA depletion syndrome; is a cerebral degeneration; is a liver cirrhosis; is a mitochondrial encephalomyopathy; is a Demyelinating Autoimmune Diseases, CNS
